# HIST3H2A

Organism: Homo sapiens
Source: Harmonizome dataset NURSA Protein-Protein Interactions
Set type: interacting protein
Association: protein-protein associations by co-occurrence of proteins in complexes recovered using IP-MS
Measurement: protein complex by immuno-precipitation followed by mass spectrometry

histone cluster 3, H2a. Histones are basic nuclear proteins that are responsible for the nucleosome structure of the chromosomal fiber in eukaryotes. Nucleosomes consist of approximately 146 bp of DNA wrapped around a histone octamer composed of pairs of each of the four core histones (H2A, H2B, H3, and H4). The chromatin fiber is further compacted through the interaction of a linker histone, H1, with the DNA between the nucleosomes to form higher order chromatin structures. This gene is intronless and encodes a member of the histone H2A family. Transcripts from this gene contain a palindromic termination element. [provided by RefSeq, Jul 2008] (NCBI Entrez Gene Database, 92815)

Genes (3):
H2BC21, TUBB2B, ZFR

Link: http://www.ncbi.nlm.nih.gov/gene/92815
